Distal deletion 15q syndrome
Homo sapiens, Orphanet rare diseases and associated genes

Distal monosomy 15q is a rare chromosomal anomaly syndrome characterized by pre- and postnatal growth restriction, developmental delay, variable degrees of intellectual disability, hand and foot anomalies (e.g. brachy-/clinodactyly, talipes equinovarus, nail hypoplasia, proximally placed digits) and mild craniofacial dysmorphism (incl. microcephaly, triangular face, broad nasal bridge, micrognathia). Neonatal lymphedema, heart malformations, aplasia cutis congenita, aortic root dilatation, and autistic spectrum disorder have also been reported.

Identifier: ORPHA:1596
Parent terms: is a Partial deletion of the long arm of chromosome 15 syndrome

Associated genes (1):
- MCTP2 (multiple C2 and transmembrane domain containing 2): role in the phenotype, PMID:23773997
